Relations of Homo sapiens CYSLTR1 in MSigDB transcription factor motif sets, through Pathway Commons

CYSLTR1 has its expression controlled by ETS2; MEIS1; PITX2; TEF.